# MP_ABNORMAL_SOLEUS_WEIGHT

Organism: Mus musculus
Source: MSigDB 2026.2.Mm, Mammalian Phenotype Ontology

anomaly in the weight of the superficial flat broad muscle of the calf that is responsible for plantar flexion of the foot

Members (13):
- Apobec2 (apolipoprotein B mRNA editing enzyme, catalytic polypeptide 2)
- Col13a1 (collagen, type XIII, alpha 1)
- Ifrd1 (interferon-related developmental regulator 1)
- Kbtbd13 (kelch repeat and BTB (POZ) domain containing 13)
- Ky (kyphoscoliosis peptidase)
- Nfatc3 (nuclear factor of activated T cells, cytoplasmic, calcineurin dependent 3)
- Ppargc1a (peroxisome proliferative activated receptor, gamma, coactivator 1 alpha)
- Sacs (sacsin)
- Selenon (selenoprotein N)
- Sgca (sarcoglycan, alpha (dystrophin-associated glycoprotein))
- Stim1 (stromal interaction molecule 1)
- Ttn (titin)
- Zfp106 (zinc finger protein 106)

Exact source: MP:0020165
